Organism: Homo sapiens
Source: Gene Ontology annotations (part 2 of 2)
Aspect: biological process
Further genes annotated only to more specific terms: 1419
Evidence codes: IBA biological aspect of ancestor; IDA direct assay; IEA electronic annotation; IEP expression pattern; IGI genetic interaction; IMP mutant phenotype; ISS sequence or structural similarity; NAS non-traceable author statement; TAS traceable author statement

Genes annotated directly, continued:
- MIR494: involved in, IDA (has input FGF2; occurs in endothelial cell of umbilical vein) PMID:28124060
- MIR506: acts upstream of or within, IDA (has input MKI67) PMID:30210926
- MIR509-1: involved in, IDA (has input BAX) PMID:28111633
- MIR515-1: acts upstream of or within, IDA (has input FZD4) PMID:26882547
- MIR520C: acts upstream of, IDA (has input FN1) PMID:29048659; IDA (has input VIM) PMID:29048659
- MIR548C: involved in, IDA (has input BAX) PMID:28111633
- MIR573 (microRNA 573): acts upstream of or within, IDA (has output STAT3; has input STAT3) PMID:26451614
- MIR708: involved in, IDA (has input TLR4; occurs in macrophage) PMID:31599428
- MIR885: acts upstream of, IMP (has input ID1; occurs in microvascular endothelial cell) PMID:24882581
- MIR9-1: acts upstream of or within, IDA (has input FLT4; occurs in endothelial cell of lymphatic vessel; occurs in mesentery) PMID:26354749
- MIR92A1: involved in, IMP (has input MUC16) PMID:20484043; IMP (has input NOS3) PMID:22267480
- MIR93: acts upstream of, IDA (has input CCN2; occurs in myometrial cell) PMID:22556343; IDA (has input SERBP1; occurs in myometrial cell) PMID:22556343; IMP (has input RUNX2; occurs in mesenchymal stem cell of femoral bone marrow; part of negative regulation of osteoblast differentiation; has input SP7; occurs in mesenchymal stem cell of femoral bone marrow) PMID:28797104 | acts upstream of or within, IDA (has input PLAU; occurs in myometrial cell) PMID:22556343; IDA (has input PTX3; occurs in myometrial cell) PMID:22556343
- MIR98: acts upstream of, IMP (has input RUNX2; occurs in mesenchymal stem cell of the bone marrow; has input BGLAP; occurs in mesenchymal stem cell of the bone marrow) PMID:27860183; IDA (has input TNF; part of negative regulation of tumor necrosis factor production; occurs in peripheral blood mononuclear cell) PMID:31886314; IDA (has input IL1B; part of negative regulation of interleukin-1 beta production; occurs in peripheral blood mononuclear cell) PMID:31886314; IDA (has input CXCL8; part of negative regulation of interleukin-8 production; occurs in peripheral blood mononuclear cell) PMID:31886314
- MIR99B: acts upstream of, IMP (has input RELA) PMID:26315788
- MIRLET7I: involved in, IDA (has input NOS2; occurs in brain microvascular endothelial cell; has input MMP9; occurs in brain microvascular endothelial cell) PMID:28844675
- MSR1: involved in, ISS (occurs in microglial cell; has input SCARB1); IEA
- MSX1: acts upstream of, ISS
- MYADM: involved in, IMP (has input ICAM1) PMID:23264465
- MYCN: involved in, IDA (has input DKK3) PMID:21796614
- NFKB1: involved in, IDA (has input RNAcentral:URS00005A4FBF_9606) PMID:26687115
- NKX3-1: involved in, IDA (has input BCL2) PMID:17486276
- NOS2: involved in, IGI with UniProtKB:P29477 (has input UniProtKB:P24270) PMID:12085352; IEA
- NOTCH1: involved in, IDA (has input ASCL1; part of cellular response to tumor cell) PMID:11306509
- NOTCH2: involved in, IDA (has input ASCL1; part of cellular response to tumor cell) PMID:11306509
- NR0B2: involved in, IMP (has input CYP7A1) PMID:19085950
- NRXN1: involved in, IDA (has input DISC1) PMID:26078884
- NTS: acts upstream of, IDA (has input PTEN; has input SOCS1) PMID:21806946; IDA (has input PPP2CA) PMID:21806946
- OCLN: involved in, IMP (has input CLDN2; occurs in colon epithelial cell) PMID:21415414; IEA
- OLFM1: involved in, ISS
- OPRD1: involved in, IDA (has input SNCA; part of cellular response to hypoxia) PMID:24613828
- OVOL2: involved in, ISS (part of cellular response to transforming growth factor beta stimulus; part of regulation of epithelial to mesenchymal transition; has input ZEB1; part of cellular response to transforming growth factor beta stimulus; part of regulation of epithelial to mesenchymal transition); IEA
- PARK7: involved in, IDA (has input BBC3; part of cellular response to oxidative stress) PMID:22683601
- PARP10: involved in, IMP (has input NFKBIA; has input CXCL8) PMID:23575687; IBA
- PARP14: involved in, IMP (has input PARP9) PMID:27796300; IBA
- PARP9: involved in, IMP (has input PARP14) PMID:27796300; IBA
- PC: involved in, IMP (has input FASN) PMID:23861867
- PDCD10 (programmed cell death 10): involved in, IMP (has input MAPK3; occurs in endothelial cell of umbilical vein; has input MAPK1; has input VEGFA; has input KDR) PMID:23388056
- PDGFB: involved in, IDA PMID:16530387; IDA (has input RNAcentral:URS0000668846_9606; occurs in aortic smooth muscle cell) PMID:23554459; IDA (has input RNAcentral:URS000035CC3E_9606) PMID:25089138
- PGR: involved in, IEP (has input HYAL1) PMID:21695196
- PICALM: involved in, IMP PMID:22952941
- PINK1: involved in, IEA; ISS (has input BAG5) PMID:24475098
- PLA2G3: acts upstream of or within, IDA PMID:26637123 | involved in, IEA
- POU4F1: involved in, ISS (has input POU4F2; occurs in embryo; occurs in heart; occurs in cardiac muscle cell; has input CCND1); IEA
- PPARG: acts upstream of, ISS (occurs in smooth muscle cell of the pulmonary artery; has input CDK4; part of cellular response to platelet-derived growth factor stimulus; part of negative regulation of smooth muscle cell proliferation) | involved in, IDA (has input PFKP; occurs in smooth muscle cell of the pulmonary artery) PMID:28467929; IGI with TGFB1 (has input TGFB1; occurs in smooth muscle cell of the pulmonary artery; part of negative regulation of cellular response to transforming growth factor beta stimulus) PMID:28467929; IGI with TGFB1 (has input TGFBR1; occurs in smooth muscle cell of the pulmonary artery; part of negative regulation of cellular response to transforming growth factor beta stimulus; has input CCN2; occurs in smooth muscle cell of the pulmonary artery) PMID:28467929; IGI with TGFB1 (has input ACTA2; occurs in smooth muscle cell of the pulmonary artery; part of negative regulation of cellular response to transforming growth factor beta stimulus) PMID:28467929; 2 more
- PPP2CB: acts upstream of, IGI with TNF (has input IL6; occurs in mesenchymal stem cell; has input CCL2; occurs in mesenchymal stem cell; has input CCL5) PMID:28159925 | acts upstream of or within, IMP (has input RELA; occurs in mesenchymal stem cell) PMID:28159925
- PRKAA1: involved in, ISS (part of cellular response to oxidative stress; positively regulates cytoplasmic stress granule assembly; has input EIF4G1; part of cellular response to oxidative stress; positively regulates cytoplasmic stress granule assembly); IEA
- PRKAA2 (protein kinase AMP-activated catalytic subunit alpha 2): involved in, ISS (part of cellular response to oxidative stress; positively regulates cytoplasmic stress granule assembly; has input EIF4G1; part of cellular response to oxidative stress; positively regulates cytoplasmic stress granule assembly); IEA
- PRKAR1A: acts upstream of, IMP (has input CCL2; occurs in mesenchymal stem cell; has input IL6; occurs in mesenchymal stem cell) PMID:28159925
- PRKN: involved in, IMP (has input PGK1) PMID:19725078; IMP (has input VIM) PMID:19725078; IMP (has input HSPD1) PMID:19725078; IMP (has input PRDX6) PMID:19725078; 4 more
- PSEN1: involved in, IGI with APP (has input RNAcentral:URS0000171525_9606; occurs in cerebral cortex; occurs in neuron) PMID:28008308; IGI with APP (occurs in microglial cell; has input SLC40A1) PMID:29061364
- PTH: involved in, IDA PMID:17696759
- PTPN22: involved in, IMP (occurs in monocyte; happens during cellular response to muramyl dipeptide; has input CXCL8; has input IL6; has input TNF) PMID:23991106
- PTRH2: involved in, IMP (has input BCL2) PMID:15006356
- RACK1: involved in, IMP (has input TP63; happens during DNA damage response) PMID:19451233
- RB1: acts upstream of or within, IMP PMID:25100735
- RBL1: acts upstream of or within, IMP PMID:25100735
- RBL2: acts upstream of or within, IMP PMID:25100735
- RBMS3: involved in, IMP (has input VIM; happens during defense response to tumor cell) PMID:28409548
- REL: involved in, IDA PMID:22065573
- ROBO1: involved in, ISS (has input ROBO2; occurs in outflow tract; happens during heart valve development)
- ROCK2: involved in, ISS (has input UniProtKB:P70313; occurs in brain microvascular endothelial cell; part of response to ischemia; occurs in cerebral cortex; has input UniProtKB:P70313)
- SETDB1: involved in, IDA PMID:39096901; IBA
- SFMBT2: involved in, IDA PMID:23385818
- SFRP1: involved in, IDA PMID:10980594
- SFRP2: involved in, IEA; ISS PMID:10980594
- SH3GL2: involved in, IMP (occurs in brain microvascular endothelial cell; has input OCLN; occurs in brain microvascular endothelial cell; has input TJP1; occurs in brain microvascular endothelial cell) PMID:24854121
- SIRT1: involved in, IMP PMID:17916362
- SLC24A3: acts upstream of or within, ISS (has input CALB1; occurs in male organism; occurs in kidney); ISS (has input S100G; occurs in male organism; occurs in kidney); ISS (has input TRPV6; occurs in male organism; occurs in kidney); ISS (has input TRPV5; occurs in female organism; occurs in kidney); 3 more
- SLC2A10 (solute carrier family 2 member 10): acts upstream of or within, IMP (occurs in vascular associated smooth muscle cell; has input VCAN; part of negative regulation of proteoglycan biosynthetic process) PMID:16550171
- SLC7A5: acts upstream of, IMP (has input DDIT3; occurs in T cell) PMID:24038088
- SMAD3: acts upstream of, IMP (has input BMPR2; occurs in smooth muscle cell of the carotid artery) PMID:24378993
- SMAD5: acts upstream of, IMP (occurs in granulosa cell; part of negative regulation of Fas signaling pathway; has input FAS; occurs in granulosa cell; part of negative regulation of Fas signaling pathway) PMID:26400397
- SMCR8: involved in, IMP (has input ULK1) PMID:28195531
- SNX12: involved in, IMP PMID:22709416
- SOX11: involved in, IMP PMID:19808959; IEA
- SPI1: involved in, IMP (has input METTL14) PMID:29290617; IEA
- STAT3 (signal transducer and activator of transcription 3): involved in, IDA (has input RECK; causally upstream of positive regulation of extracellular matrix disassembly) PMID:23820254
- STC2: involved in, IDA PMID:9753616
- STOX1 (storkhead box 1): involved in, IMP (has input CCNC) PMID:22253775
- TAF1: involved in, IMP (has input MDM2; has input CDKN1A; has input BAX) PMID:17237821
- TARDBP: involved in, IMP PMID:18305152
- TGFB1: acts upstream of, IGI with RNAcentral:URS000024463E_9606 (has input RNAcentral:URS000024463E_9606) PMID:22269326; NAS (has input CDH1; has output CDH1; part of epithelial to mesenchymal transition; has input CDH1; has output CDH1) PMID:26451614 | acts upstream of or within, IDA PMID:29529050 | involved in, IDA (occurs in stellate neuron; has input RNAcentral:URS0000332092_9606) PMID:19913496; IDA (has input RNAcentral:URS00005A4FBF_9606; occurs in epithelial cell of proximal tubule) PMID:20067797; IDA (has input RNAcentral:URS00005A4FBF_9606; occurs in fibroblast of the aortic adventitia; has input RNAcentral:URS00007C5B3A_9606; occurs in fibroblast of the aortic adventitia) PMID:22269326; IGI with RNAcentral:URS000024463E_9606 (has input MMP2; occurs in fibroblast of the aortic adventitia; part of cellular response to transforming growth factor beta stimulus; has input MMP9; occurs in fibroblast of the aortic adventitia) PMID:22269326; 7 more
- TGFB2: involved in, IDA (has input SIRT1; occurs in endothelial cell of umbilical vein) PMID:25217442; IEA
- TIPARP: acts upstream of or within, IMP PMID:23275542
- TLE5: involved in, IMP (has input BCL2) PMID:15006356
- TNF: acts upstream of, IDA (has input GATA2; has output GATA2; occurs in microvascular endothelial cell; occurs in dermis; causally upstream of negative regulation of blood vessel endothelial cell migration) PMID:22499991; IDA (has input KDR; has output KDR; occurs in microvascular endothelial cell; occurs in dermis; causally upstream of negative regulation of blood vessel endothelial cell migration) PMID:22499991 | acts upstream of or within, IDA (occurs in macrophage; has input PPARG) PMID:20164187; IDA (has input RNAcentral:URS000075B0A5_9606; part of negative regulation of miRNA processing; occurs in synovial cell) PMID:31124343; IDA (has input RNAcentral:URS0000330617_9606; occurs in synovial cell) PMID:31124343; IDA (has input PPARGC1B) PMID:31824476; 1 more | involved in, IDA (has input UniProtKB:Q60571) PMID:15345745; IDA (has input NOS3; occurs in endothelial cell of artery) PMID:22267480; IGI with MAPK14 (has input RNAcentral:URS000071F654_9606; occurs in endothelial cell of umbilical vein) PMID:24299952; IDA (has input RNAcentral:URS000075ECD7_9606; occurs in endothelial cell of umbilical vein) PMID:26371161
- TRIM6: involved in, IMP (occurs in epithelial cell of lung; happens during response to type II interferon) PMID:24882218
- TTBK1: involved in, IMP (has input GRIN2B; occurs in hippocampal formation; has input GRIN2D; occurs in hippocampal formation) PMID:19118186
- VEGFA: involved in, IMP (occurs in microvascular endothelial cell) PMID:19148554; IDA (has input RNAcentral:URS000014C145_9606; occurs in endothelial cell of umbilical vein) PMID:22773844; IDA (has input TGFB2; occurs in blood vessel endothelial cell) PMID:28977001; IDA (has input RNAcentral:URS00003426E6_9606; occurs in endothelial cell of umbilical vein) PMID:28977001
- VEGFB: involved in, IDA PMID:18259607
- VHL: involved in, IMP PMID:23338840
- WNT4: involved in, IDA PMID:15317892
- YAP1: involved in, IMP PMID:29403552
- YY1: involved in, IMP PMID:22065573
- ZNF148: involved in, IDA PMID:12771217
- ZNF281: involved in, IMP PMID:10448078; IDA PMID:12771217
- ZNF410: involved in, IMP (has input HBG1; occurs in erythroid lineage cell; has input HBG2; occurs in erythroid lineage cell) PMID:33301730
- ZNF503 (zinc finger protein 503): involved in, IDA (has input UniProtKB:Q7TMA2) PMID:20735826
- ZNF808: involved in, IDA PMID:37973953

Genes annotated directly: involved in, IBA (5):
- DDX3Y (DEAD-box helicase 3 Y-linked)
- PARP15 (poly(ADP-ribose) polymerase family member 15)
- DDX3X (DEAD-box helicase 3 X-linked)
- CCDC3 (coiled-coil domain containing 3)
- SETDB2 (SET domain bifurcated histone lysine methyltransferase 2)

Genes annotated directly: involved in, IEA (65):
- ACE (angiotensin I converting enzyme)
- ADNP (activity dependent neuroprotector homeobox)
- AKT1 (AKT serine/threonine kinase 1)
- ANAPC2 (anaphase promoting complex subunit 2)
- BAK1 (BCL2 antagonist/killer 1)
- CCNB1 (cyclin B1)
- CD36 (CD36 molecule (CD36 blood group))
- CREB1 (cAMP responsive element binding protein 1)
- CTCF (CCCTC-binding factor)
- CTNNB1 (catenin beta 1)
- EIF4A3 (eukaryotic translation initiation factor 4A3)
- EZH2 (enhancer of zeste 2 polycomb repressive complex 2 subunit)
- FERMT1 (FERM domain containing kindlin 1)
- FYN (FYN proto-oncogene, Src family tyrosine kinase)
- GATA4 (GATA binding protein 4)
- HBS1L (HBS1 like translational GTPase)
- HES1 (hes family bHLH transcription factor 1)
- HMGB2 (high mobility group box 2)
- HNRNPD (heterogeneous nuclear ribonucleoprotein D)
- HNRNPK (heterogeneous nuclear ribonucleoprotein K)
- HOXA11-AS (HOXA11 antisense RNA)
- LDLR (low density lipoprotein receptor)
- MAP2K1 (mitogen-activated protein kinase kinase 1)
- MAP3K7 (mitogen-activated protein kinase kinase kinase 7)
- MBD1 (methyl-CpG binding domain protein 1)
- MDM2 (MDM2 proto-oncogene)
- MEG8 (maternally expressed 8, small nucleolar RNA host gene)
- MIR320A (microRNA 320a)
- MIR320B1 (microRNA 320b-1)
- MIR320B2 (microRNA 320b-2)
- MIR320C1 (microRNA 320c-1)
- MIR320C2 (microRNA 320c-2)
- MIR320D1 (microRNA 320d-1)
- MIR320D2 (microRNA 320d-2)
- MIR320E (microRNA 320e)
- MIR370 (microRNA 370)
- MIR541 (microRNA 541)
- MORC1 (MORC family CW-type zinc finger 1)
- NR1H2 (nuclear receptor subfamily 1 group H member 2)
- PAWR (pro-apoptotic WT1 regulator)
- PIK3CA (phosphatidylinositol-4,5-bisphosphate 3-kinase catalytic subunit alpha)
- PLAG1 (PLAG1 zinc finger)
- PML (PML nuclear body scaffold)
- POU3F2 (POU class 3 homeobox 2)
- PTBP1 (polypyrimidine tract binding protein 1)
- PUM2 (pumilio RNA binding family member 2)
- RAD21 (RAD21 cohesin complex component)
- RCOR1 (REST corepressor 1)
- RIDA (reactive intermediate imine deaminase A)
- SAMD7 (sterile alpha motif domain containing 7)
- SCX (scleraxis bHLH transcription factor)
- SERPINE1 (serpin family E member 1)
- SERPINF1 (serpin family F member 1)
- SHH (sonic hedgehog signaling molecule)
- SMAD2 (SMAD family member 2)
- SRSF6 (serine and arginine rich splicing factor 6)
- TBK1 (TANK binding kinase 1)
- TFAP4 (transcription factor AP-4)
- TGIF1 (TGFB induced factor homeobox 1)
- TP53INP1 (tumor protein p53 inducible nuclear protein 1)
- UCN (urocortin)
- VPS35 (VPS35 retromer complex component)
- ZC3H12A (zinc finger CCCH-type containing 12A)
- ZFAT-AS1 (ZFAT antisense RNA 1)
- ZNF540 (zinc finger protein 540)

Genes annotated directly: involved in, ISS; IEA (4):
- HEY2 (hes related family bHLH transcription factor with YRPW motif 2)
- ID2 (inhibitor of DNA binding 2)
- NOCT (nocturnin)
- REST (RE1 silencing transcription factor)

Shown not to apply (1):
- TCEAL1 (transcription elongation factor A like 1): acts upstream of or within negative effect, TAS PMID:7971997

Complexes and other annotated entities (37):
- Amyloid-beta protein 40/42 oligomeric complex: involved in, IGI with UniProtKB:Q99NH8 (occurs in microglial cell; has input ARG1) PMID:29518356
- Amyloid-beta protein 42 complex: involved in, IDA (has input EPHB2; occurs in neuron) PMID:21113149
- ATOH7 (atonal bHLH transcription factor 7): involved in, IEA
- HOXA10 (homeobox A10): involved in, IEA
- hsa-miR-124-3p: involved in, IDA (has input IL2) PMID:23853098; IDA (has input EPAS1; occurs in fibroblast of pulmonary artery) PMID:24122720
- Hsa-Mir-147-v1_3p (mature (guide)): involved in, IDA (occurs in neural stem cell; has input NOTCH1; part of regulation of stem cell differentiation; occurs in neural stem cell; has input JAK2) PMID:29384235; IGI with IL1B (occurs in astrocyte; has input DEPTOR) PMID:29384235
- hsa-miR-155-5p: acts upstream of, IGI with BMP2, BMP7 (has input CDKN1A) PMID:20427544; IGI with BMP2, BMP7 (has input ID3; part of negative regulation of BMP signaling pathway) PMID:20427544 | involved in, IDA (occurs in dendritic cell; part of response to lipopolysaccharide; has input IL1B; occurs in dendritic cell; part of response to lipopolysaccharide) PMID:19193853; IMP (occurs in dendritic cell; part of response to lipopolysaccharide; has input PELI1) PMID:19193853; IMP (has input CD36; occurs in macrophage) PMID:21030878; IMP (has input CD68; occurs in macrophage) PMID:21030878; 2 more
- hsa-miR-23b-3p: acts upstream of or within, IDA (has input IL11RA) PMID:29901200 | involved in, IDA (has input BAX) PMID:28111633
- Hsa-Mir-320-P1_pre stem-loop: involved in, IEA
- Hsa-Mir-320-P2a_pre stem-loop: involved in, IEA
- Hsa-Mir-320-P2b_pre stem-loop: involved in, IEA
- Hsa-Mir-320-P3_pre stem-loop: involved in, IEA
- Hsa-Mir-320-P4_pre stem-loop: involved in, IEA
- Hsa-Mir-370_pre stem-loop: involved in, IEA
- Hsa-Mir-541_pre stem-loop: involved in, IEA
- HSALNT0144427: involved in, IEA
- HSALNT0144428: involved in, IEA
- HSALNT0177094: involved in, IEA
- HSALNT0248966: involved in, IEA
- HSALNT0339934: involved in, IEA
- HSALNT0339935: involved in, IEA
- HSALNT0339945: involved in, IEA
- long non-coding RNA NONHSAT119703.2: involved in, IEA
- microRNA miR-17: involved in, IDA (has input CCND1; occurs in endothelial cell of umbilical vein) PMID:23258273
- non-coding RNA: involved in, IEA
- non-protein coding lnc-HOXA13-1:1: involved in, IEA
- novel transcript: involved in, IEA
- PREDICTED lncRNA (TCONS_00236048): involved in, IEA
- sRNA (ENSG00000273961.1): involved in, IEA
- sRNA (ENSG00000276140.1): involved in, IEA
- sRNA (ENSG00000276496.1): involved in, IEA
- sRNA (ENSG00000277732.1): involved in, IEA
- sRNA (ENSG00000277966.1): involved in, IEA
- sRNA (ENSG00000278020.1): involved in, IEA
- sRNA (ENSG00000278334.1): involved in, IEA
- sRNA (ENSG00000278454.1): involved in, IEA
- sRNA (ENSG00000278592.1): involved in, IEA

GO term: negative regulation of gene expression
Any process that decreases the frequency, rate or extent of gene expression. Gene expression is the process in which a gene's coding sequence is converted into a mature gene product (protein or RNA).
Identifier: GO:0010629
Parent terms: is a regulation of gene expression; is a negative regulation of macromolecule biosynthetic process
Regulates: negatively regulates gene expression
Child terms with annotated genes: negative regulation of cytokine production (370); negative regulation of production of molecular mediator of immune response (34); mRNA catabolic process (142); transposable element silencing (43); post-transcriptional gene silencing (680); negative regulation of translation (217); regulatory ncRNA-mediated gene silencing (738); negative regulation of RNA splicing (33); negative regulation of gene expression, epigenetic (265); mRNA destabilization (191); negative regulation of protein maturation (22); negative regulation of miRNA processing (8); negative regulation of rRNA processing (2); negative regulation of tRNA processing (1)
